RAD21 (RAD21 cohesin complex component) (part 12 of 14)
Homo sapiens, GTRD 20.06

Method: at least one ChIP-seq meta-cluster of the factor in the promoter, -1000 to +100 bp from the transcription start site

Bound genes, continued:
TTC41P, MIR4279, H4C4, ENSG00000180581, ENSG00000259602, CSNK1D, SLC25A5P5, CDHR2, BCDIN3D-AS1, SNORD12B, ENSG00000280401, ENSG00000263370, MPP7, SH3BP5-AS1, CACNB4, STX18P1, ENSG00000259280, AC092484.1, MAFF, SERPINB1, SLCO6A1, PRAMEF18, VGLL4, NCF4, MSC,
SNORA55, SSC5D, SLCO3A1, ZNF622, TTC9, LRRC37A3, ENSG00000231381, ERRFI1, RPS11P4, CALML6, RIPPLY2, RAB23, MAN2A1, AC092422.1, AC010894.3, RNU6-559P, AC025766.1, ENSG00000271414, ENSG00000279619, RNA5SP75, C1orf198, DARS1, ENSG00000278928, AC093248.1, B9D2,
ENSG00000233491, ZBTB11-AS1, RUVBL1, PTPRJ, CDH2, CRY2, ENSG00000283494, TPM3P9, RANBP2, AL020996.1, ENSG00000214347, CATSPER1, ENSG00000220884, LINC00629, ENSG00000267150, GSX2, RAB11B, ENSG00000204894, C8orf88, ZNF624, OIP5, PROS1, MPLKIP, ING1, ENSG00000259498,
ZKSCAN2, ENSG00000237939, CFAP97D2, MIR378G, ATG3, TNNC1, SPCS2P1, AC012615.4, FAP, ENSG00000225975, GCHFR, YARS1, NUSAP1, MAP3K20, CCNB3, BPIFB2, AC010907.2, ENSG00000271355, EFCAB11, CYP26C1, AL157371.1, CD177, TSC22D2, ENSG00000279930, RPAP2,
PDGFRB, MFRP, THUMPD2, AC008035.1, PPP1R17, AC136777.1, CSTF3-DT, SSRP1, ENSG00000242507, ENSG00000254944, NAB1P1, ACOX2, ENSG00000231547, FBXW7, RPL13AP3, AP005901.2, NFE2L2, AC016876.3, SEZ6, MIR6504, TCL1A, LINC02590, PGAP4, HAUS5, AC079584.1,
KLK14, LPP, SLC25A40, ENSG00000219807, PLEKHA2, PVALEF, RPS6KA2-IT1, ENSG00000213157, RABGGTB, NANP, MAP1S, TIGD7, CHCHD5, C3orf80, ITPR1, HOOK2, THAP7-AS1, LINC03009, ENSG00000261227, C10orf71, ESR2, MIR6126, LINC02289, PHLDA1, LOC124900192,
ENSG00000271977, AC006504.7, ENSG00000270332, PEAK3, ENSG00000270889, ENSG00000228695, BCCIP, THAP1, NR2E1, AC105935.1, AC010997.3, AC018695.6, C1orf74, STARD13, ZNF526, FEM1C, STOML2, ENSG00000217314, TNNI3K, CLIC1, SIGLEC7, IK, AC092634.4, ENSG00000237669, LTA4H,
PBRM1, PPP1R26, LINC01690, MIR5188, ENSG00000176659, ENSG00000235501, WASL, ENSG00000263212, VAV3-AS1, IFNGR2, RN7SL646P, SHISA6, DNAAF3, ENSG00000254906, TREX1, LYPD1, CHMP4C, ENSG00000283265, ENSG00000224807, GPR78, TMEM160, SOCS3-DT, PRADC1, UBE2F-SCLY, CD22,
PRPF19, ENSG00000277422, ENSG00000239527, PCDHA7, RN7SKP134, ENSG00000236445, METTL3, AC022509.4, FBH1, SELENOI, GTF3C6, PTPRN, FBXL19, SARS1, AC132872.3, LTK, ENSG00000260213, MTCL2, ENSG00000223528, TNFRSF10B-AS1, LCN2, ANXA10, ENSG00000220377, TKFC, KIAA0319L,
DUSP3, TUBB2BP1, LINC02783, NRIP3, LINC00678, AC022893.3, RNVU1-34, ENSG00000254042, ENSG00000214210, ENSG00000270694, ENSG00000239801, ENSG00000254308, GSTP1, DEFB130D, SYCE1L, ACACA, AL138831.2, SLC51B, ENSG00000231764, MIR570, MIR4433B, AL109976.1, SNRK, MIR1203, KRT36,
COPB2, MACROH2A2, MIR616, RNASEH2A, SPDL1, TIMM22, TIMM29, LAMP3, HAND1, MT1E, MMP19, TMEM120B, GAPDHP41, DCUN1D2, ENSG00000225173, HPCAL1, ENSG00000236549, S100A8, ENSG00000229221, FYRD1, CNOT9, NDUFS5P2, ZC2HC1C, AMBP, ENSG00000237601,
ENSG00000256262, PRSS3P4, MCCD1, AC084819.1, EWSAT1, AC083900.1, RN7SL394P, LINC00501, SLC45A2, CDH3, MIR4726, DNAAF10, AC007950.2, DHRS4, B3GAT2, NAMPT-AS1, SPDEF, ENSG00000268731, KCND2, ZNF670-ZNF695, HSPA8, GLRA3, TNS2, LOC102723536, CCDC13-AS1,
ENSG00000274154, NDUFS5, NTPCR, ENSG00000203413, IL5RA, IDS, ENSG00000258759, ENSG00000225369, RPSAP32, TMEM101, HAMP, TEX41, F11-AS1, TSC22D3, DKKL1, PRSS56, CAPZA2, PIP5K1A, HSP90B1, ENSG00000237525, MAGI1, ZDHHC13, SDCCAG8, TEX47, DRC8,
NEURL1, COL9A1, LOC105374769, ENSG00000256098, SDAD1P1, LINC00612, ENSG00000280221, SVOP, AC003986.2, RN7SL720P, AL139230.1, FAM135A, ARHGEF18, TAS2R18P, CHPF2, ENSG00000213885, AC067852.3, AC007991.2, APP-DT, BAP1, XRCC1, COMMD5, CACNG6, SHISA4, DNASE1,
MIR6752, SUPT7L, CAMKK2, ACOX1, ENSG00000216621, ENSG00000279767, BPIFB4, SRA1, ENSG00000266907, LOXL4, RPL7P54, MIR194-2HG, LINC01970, THOC1, AC099687.1, AC078880.1, ENSG00000253630, TAGLN, CLIC5, STRC, LINC02622, ATP5F1BP1, ENSG00000267144, ENSG00000224666, AL691432.2,
AL450345.1, ENSG00000253897, ZNHIT1, LINC01753, ENSG00000236146, NAP1L4P3, GNL1, SOX6, CGNL1, ENSG00000263684, ENSG00000271538, QSOX1, IGLV1-36, ENSG00000255088, AL365434.1, ATP1B2, AL139123.1, ENSG00000227762, ENSG00000258691, DCBLD1, MARK3, ADCY9, TMTC3, RPS13, MIER2,
MIR5691, AC022447.5, LINC01704, ASZ1, RFPL2, VIRMA-DT, FRAT1, ENSG00000274798, SELENOV, AC034102.3, ENSG00000226535, LOC105374428, ENSG00000229131, RNA5SP478, MIR3914-1, ENSG00000251107, RNU6-728P, LTBR, CLDN10-AS1, PKIA, SULT1A1, AC020551.1, RPL37P1, COX8CP1, UNC13D,
AC108488.1, CFAP74, MYO3A, ENSG00000267938, CRB1, AC006960.3, MTHFR, LINC00676, ENSG00000226400, ENSG00000274317, TAGLN3, RN7SL271P, SP4, ENSG00000224232, PRKDC, LINC00426, AC114781.2, RNASEH1-DT, AC027290.1, ENSG00000241640, RN7SKP152, AC110011.1, LEKR1, TSPAN17, ENSG00000248552,
HDAC4, TRIM27, HDAC5, SOSTDC1, LINC01484, HYAL3, AC007221.1, GNB2, MFF-DT, C7, ENSG00000271578, AL132765.2, ENSG00000279509, ENSG00000260818, NEK4, ENSG00000237887, PCDHA1, PNMA6F, ENSG00000219622, ENSG00000196826, CTDP1-DT, ENSG00000215156, MZT2A, ENSG00000216723, KIAA1586,
RN7SL531P, UHMK1, ENSG00000273345, TMCO1, AC245884.1, AL136131.3, RUSC1-AS1, ENSG00000228590, MRPL57P6, SPINT1, CDKL3, RNA5SP103, AC009065.1, AC117498.1, MDFIC, CCDC144NL, SPATC1L, ENSG00000236405, ENSG00000250393, ANO7, POMT2, CALHM5, SLIT3, CHD7, CREB1,
PLRG1, NREP-AS1, LAMTOR5, PLPP3, ENSG00000254860, AC004233.2, MIR4715, AL135936.1, FAM240B, ERGIC2, SUMO3, PIK3CD-AS1, COPB1, TSGA10IP, PNRC1-DT, ERCC8, AC002456.1, TESC, PRAP1, AC104506.1, ENSG00000283040, RUNX3, TSSC4, NAA20, ENSG00000259700,
MMP12P1, CT70, WSPAR, ENSG00000249590, MAJIN, ENO1, AC110716.1, ZNF830, ELP5, RNU7-171P, ENSG00000223890, ENSG00000259250, FIRRE, TRGV1, ENSG00000261717, ENSG00000257839, ENSG00000269761, UBE2T, HS3ST2, GPR62, NFKBIL1, ELAVL1, PDE2A, MIR422A, LINC00488,
CLNS1A, NUP160, AP001107.6, LSM2, RN7SL457P, ENSG00000231534, DEMA1, ENSG00000178734, KIAA0232, ATRNL1, E2F4, PHOSPHO2, ENSG00000267375, DIXDC1, GARS1, LOC100288416, ENSG00000234402, OSTCP1, PLCE1, TAF9BP2, CENPT, RNU6-1237P, AL031663.3, AC113418.1, THOC3,
LINC02213, LINC00269, ALG10B, RN7SL784P, ZNF461, AC012150.2, SALL1, COX6CP7, C11orf65, COPS2, OLA1, RNVU1-4, EEF1B2, AC025627.1, ATG2B, SLC28A2, RNU1-72P, GABRB2, ENSG00000228548, SAMD4B, AL355076.2, LINC00862, PMS2, ENSG00000225496, ZUP1,
ENSG00000236312, AL158847.1, ENSG00000267088, ENSG00000281039, CHRNG, PTCD2, ENSG00000277324, NMRK2, CLUL1, RNU6-312P, AC017053.1, ENSG00000241695, B3GLCT, PLEKHN1, ARMC6, ENSG00000213620, PPIAP10, TSEN34, RN7SL208P, GPR155, ASTE1, CLASRP, LINC02880, SPDYC, SUSD4,
NDUFB3, GMCL2, YEATS2, RNF40, FA2H, DHRS4-AS1, KANSL2, MYL9, BMPR1AP1, EXT2, CHRAC1, MESTIT1, ENSG00000259416, STRN, ENSG00000257763, LINC02345, ADAM22, AC091729.2, GZMM, MYOG, SESN3, TRPV2, FAM110C, GXYLT2, USP6NL,
OCRL, ENSG00000239445, RBM38, SIPA1L3, AL133255.1, AC090527.3, FAM174C, CEP57, ENSG00000249141, AL359532.1, LINC03040, GNAI3, ARAP2, AC012615.1, NDUFA3P2, CLEC4GP1, SLC29A3, ENSG00000279692, LRRN2, ENSG00000215493, RILPL2, ARLNC1, LINC01498, ENG, KLHDC8B,
AC026462.4, AMZ2, ENSG00000274551, TAMM41, ENSG00000261239, PADI6, CKS2, JMJD6, AP002807.1, LAMA5-AS1, SLC35F3, PPFIA2-AS1, ZNF571-AS1, RAN, ADPGK-AS1, UBA2, ENSG00000232701, PRMT7, SLFN12, SPN, RBMS3-AS2, SPAG4, LAD1, LOC105370792, LOC121627959,
LINC00452, OIP5-AS1, AL139081.1, CD46, ENSG00000241788, LINC01511, AC079684.1, RTRAF, CNIH4, H3C1, PDYN-AS1, ATG101, ZNF547, AC079305.1, RELB, RNU6-1209P, AC024270.3, ENSG00000272389, GLRX5, PRRT4, HS3ST3B1, SNAPC5, RNU6-971P, ENSG00000225857, IER5,
TMEM237, NLN, KRTAP5-AS1, MIR770, ENSG00000260641, RNU6ATAC2P, ACKR5, LOC101929268, TRBV20OR9-2, MYH14, RIDA, KDM8, ENSG00000255045, MTND6P16, ENSG00000228963, AC005828.3, ENSG00000262803, LINC01508, GAR1, ENSG00000267692, MIR124-2, ENSG00000177770, MAMDC4, RSKR, RNU6-117P,
AC037450.1, PLPP6, CHRNA1, UGT2B28, FOXO1, LRCH3, TRIM37, LINC00837, ENSG00000270008, FAM86MP, APOA2, ETFA, HSD11B1L, ZNF594-DT, UBIAD1, ENSG00000242365, AC084781.2, PAFAH2, TRDMT1, MTND4LP7, ZNF214, VPS13B-DT, AP001476.3, NOXA1, ENSG00000226229,
DYNLT4, ENSG00000223478, ABR, BPIFB1, GFM2, AL596087.3, LOC124902076, ENSG00000224412, AC008870.3, ENSG00000226040, LINC01742, INSL6, CDKAL1, NUBPL, BBS10, TEX29, RAPGEF3, PNMA8B, LOC124900217, KIF26B, RNU6-9, RASL10A, AL157944.1, PLEKHM1, ENSG00000249014,
LINC01148, METTL8, ENSG00000249290, RASGRP1, AC004870.2, ENSG00000228056, FARP2, PROM1, TMEM109-DT, ENSG00000242925, TANC1, LDLRAD4-AS3, TLR8, ZNF510, CIMAP1C, VPS51P13, LOC107984399, ENSG00000225407, AC008875.1, TPRN, ENSG00000260905, CYP4F2, REPIN1, ATP6V1D, RPS14P1,
ITPKA, IFT38, ENSG00000270745, ENSG00000278734, TTLL6, HNRNPDL, LINC02069, FILIP1L, PARP8, AC144450.1, RNU6-380P, BEND3P2, PIEZO1P1, SHH, UBN1, ZNF582-DT, ENSG00000231711, MIR6776, RAB2A, LINC01607, ENSG00000271238, TAF5LP1, DNAH7, PFDN2, MIR552,
ENSG00000230929, RNA5SP55, IGLV3-10, ENSG00000232487, ENSG00000215448, RPL23AP94, ENSG00000234323, ANXA11, CDKN1A, ENSG00000264216, AC144521.1, ANKRD60, DSP, ATXN7, ZNF518B, CEP19, TIMM23B, ENSG00000259160, MRC1, MAML1, BX072579.2, AL590705.1, RN7SL692P, AC135178.2, OXCT1,
CCT5, CLEC4C, ENSG00000279917, FLJ16779, CCM2L, SOWAHA, ENSG00000273167, AIMP2, AC093278.2, JMY, AC010201.2, COPS9, SLC6A17-AS1, AL357054.3, PTPRG-AS1, CMBL, SOCS1, MRPL2P1, ENSG00000188459, FANCI, FAM53A, AL049812.2, AC018926.1, ENSG00000243440, SNORD88A,
GBGT1, LINC02480, CNTNAP5, MT-TK, IGHG3, ENSG00000232342, ZSCAN16, UBE2D3, C2orf68, CCDC24, EVA1A, APOL3, LOC105374088, METTL13, ENSG00000278621, ADAM33, ZBED8, TBC1D3P7, SLC44A3, ISCU, CCDC71L, AC099681.2, MIER3, ENSG00000279277, ITGB3BP,
BEST1, ENSG00000274051, RN7SKP175, ENSG00000261395, ENSG00000273373, EMCN, CCL26, ENSG00000250061, ENSG00000250249, GAREM1, ZBTB4, MIR5689HG, PDILT, ENSG00000223804, ENSG00000201423, SMU1, MRS2P1, PTK6, MIR302A, EIF3FP3, LOC107985028, LOC100422622, RNU6-1327P, TNNI1, ENSG00000242272,
SCMH1-DT, LINC01228, C11orf24, ENSG00000267554, ENSG00000260851, KIF3B, KAT2A, RNU1-19P, H2BC14, CMYA5, IGHMBP2, ENSG00000266256, AC087276.1, GTF2H4, ENSG00000257649, AC009743.1, LINC00656, H2AC17, GTF2IP12, SEPTIN7P1, CD300LD, ENSG00000251521, KIF20B, SLC27A6, COLEC12,
MYLIP, ENSG00000184414, DNAJC11, RNA5SP184, NCDN, ENSG00000268336, PTPRB, CLCN2, CDK2AP1, APTX, LOC124904965, FIBIN, AC034102.6, C4orf17, AC008632.1, HECA, MTCO1P40, ENSG00000235910, CEBPD, EPCIP, DAG1, CCDC8, ZC3H3, HSPD1, LINC02070,
ENSG00000277413, RP1L1, NDUFB10, AC032019.2, C11orf87, MAP4, UBE2Q2P7, GCA, AC016735.1, ENSG00000227236, ZNF714, LYPD5, LOC124900538, AC254562.3, AP000345.2, SEC23IP, RBP5, ENSG00000234008, CFLAR, AC093627.1, AC004231.3, AC011840.3, ENSG00000225293, AC008705.2, ENSG00000213999,
MSH5-SAPCD1, COMMD2, ATG9A, PART1, LINC01988, ENSG00000235205, SNORA74D, CX3CR1, RNU6-786P, ING5, RN7SL33P, DENND1C, MTND4LP26, AP002893.1, ENSG00000213197, PPP1R27, TMCO6, NBAS, PDE1A, CYP2A7, USP48, JARID2-AS1, TGM4, ENSG00000272139, EIF1P4,
TMC4, ENSG00000271362, MYO9B, PTGDR2, KLHL17, AC134043.2, RN7SL800P, POFUT1, AANAT, SP1, CCDC146, KCNJ15, RPS13P6, HMGB3P28, ENSG00000273628, RN7SL113P, DDX39B-AS1, ACTA1, SENP2, SIX5, TARDBP, ENSG00000277809, AC130324.2, SACS-AS1, CYP2U1,
SLC35A2, VSNL1, EPHA3, STEAP1, LINC00667, ABTB2, LINC01103, GTF2IRD1, TEAD2, RCBTB1, EXT1, RNA5SP353, SPEF2, LINC03023, ENSG00000276494, AC144831.1, RPS6KC1, ENSG00000230530, TMEM94, TCF4-AS1, RAB11B-AS1, SAFB2, MRPL4, LOC441179, ENSG00000205716,
ENSG00000278778, GREB1L-AS1, GRB10, AC013509.1, AK2, SNHG5, ENSG00000248422, LOC124900541, ZEB2-AS1, ENSG00000257254, NATD1, AP001429.1, PREP, RLN2, ENSG00000267595, ENSG00000250929, ENSG00000187536, ENSG00000213301, ZNF83, ASCC3, ENSG00000274330, ENSG00000262903, EVI5L, AP3D1, PLPPR2,
ENSG00000253172, ENSG00000183022, ENSG00000271048, PTK2, P2RY2, ABHD11, MIR100, ULBP1, RPL21P48, TMEM74, AC134682.1, SECISBP2, LOC124902815, MSTO1, NUP54, NCK1-DT, DPH1, MIR6864, UBE2C, AC002310.2, AKT1S1, AC114956.1, IL2, AC018809.1, PPID,
IL22RA1, TEX261, PPIG, GMDS-DT, NFKBIB, SACM1L, AC008945.1, CTBP1-DT, RPS3AP18, EARS2, NKG7, HSPBAP1P1, COL21A1, ENSG00000259341, LINC00870, GALNT10, SNORD14D, AL358790.1, RNU7-194P, LINC01020, CALHM2, CAMK2B, ENSG00000255144, LRRN4CL, LINC01479,
CYCSP53, SNRNP40, ENSG00000271118, LRRC37B, ENSG00000226523, NR1I2, HMGN1, ENSG00000236580, FAM8A1, SNRPF, LINC02902, CEACAM21, SEMA5B, ZNF200, AL133240.1, LINC01929, ENSG00000229827, ENSG00000214695, ENSG00000227486, ENSG00000233766, ENSG00000227087, HINFP, LOC101927572, LINC03102, EPS15L1,
RPL21P37, TSFM, MOB4, PCDHB12, PABPC1, PPP2R5A, ZC3H7A, PON1, ENSG00000252139, LOC100507336, SP100, ARL17A, KRT40, PLK3, ENSG00000255977, BLOC1S1, SLC22A16, LOC124909425, MRPS33, MIR4443, MIR496, IGHV1-14, RN7SL183P, GUCD1, BOLA3,
ISM2, UBR4, ENSG00000250321, MIR4492, MIR99B, VHRT, LOC124900322, MIR4465, NARF-AS2, PCDHB17P, RBX1, MIR5100, SNORD116-3, PRELID2, HUNK, ADAMTSL4, STAG3, PIK3R2, RNU6-199P, MIR520C, PGK1, SH2D4A, THY1, GTF3C2-AS2, EIF5A,
RNU7-1, NEUROG2, OR10AA1P, ENSG00000239607, AC009464.1, AC087289.1, ENSG00000280295, CALCOCO1, CCDC28A, PTPN22, HELZ, ENSG00000228536, GLT6D1, JAKMIP3, UGDH-AS1, ENSG00000239899, LOC644269, AC018521.7, SNORD45A, LINC02188, ZWINT, LOC102724768, ENSG00000236107, PFDN4, PSMD1,
CEP164P1, ENSG00000227398, MFN1, SCHLAP1, AL807757.2, GJB5, PDE8A, P4HA3-AS1, ENSG00000271711, SNORA26, ENSG00000272205, AL139420.2, TMEM183AP2, ENSG00000279887, RNU7-20P, GRM2, ENSG00000272916, CAMP, AC011369.1, LOC122455340, ADAD2-AS1, PHLPP1, SLC46A3, CD37, RLN3,
SYAP1, LINC02522, AL354861.3, AC006141.1, AC018638.7, NLRP9, LOC101927845, ADORA1, CMPK2, NAE1, RNF31, GDF11, TRAJ6, ARR3, SYNGR1, MACO1, ETF1, LINC00515, AC007342.1, BORCS7, AC117465.1, ADD1, SLC12A7, ANKS3, ENSG00000240777,
MYOF, AP001432.1, ENSG00000213604, RPSAP25, LRRC74A, ENSG00000213078, TRMT10C, RNU6-474P, ENSG00000257687, ENSG00000261268, IFI35, LINC00491, OR5BH1P, ENSG00000261782, LIN7C, FLJ46284, CRAMP1, COMTD1, AC242426.3, ENSG00000257169, ZNF688, CA4, ENSG00000232757, CAMTA2, LOXL2-AS1,
FZD7, ING2, CST7, ENSG00000256372, DCTN3, ENSG00000271443, AL050320.1, AKAIN1, PABPC4, RPL17P30, ENSG00000235290, ZRANB2-DT, OR7E12P, ENSG00000279807, ARAP2-AS1, AC001226.1, PARS2, TAF11, NCMAP, DGUOK, TRPC4, ENSG00000256343, FBXO47, LYN, LILRA6,
QARS1, ENSG00000258810, ENSG00000257087, TOP1, AC011753.2, DPY19L4, HEXIM1, ZNF701, ENSG00000272692, PDCD2, CALB2, INSR, CD164L2, ENSG00000268400, AC008567.2, CHKB-CPT1B, MIR3936, ENSG00000250508, PCBP3, HIF1A-AS3, SF3B1, ENSG00000229715, TNFSF10, AC145423.3, MAP6D1,
ZNF469, AL357936.1, AC016994.1, MIR572, GJD3, AC069234.5, QPCT, LINC02742, ENSG00000263709, RN7SL860P, UAP1, F5, AC055758.1, MCTP2, COA7, ENSG00000261514, FGF3, ROSSALIND, TNFSF12, AC093732.1, ENSG00000130703, ENSG00000223635, AL513165.1, CITED1, LINC02761,
AC012055.2, PYY, NUP210P1, JMJD7, RELN, RNU7-121P, ENSG00000267604, RNU4ATAC5P, WFDC11, SNORA37, AL162394.1, APBB1, ITGA5, TXLNA, ENSG00000213440, GLO1, WWTR1-AS1, KCNK6, ZNF2, CXCL16, ENSG00000253680, ADCYAP1R1, NBPF17P, RASSF6, PLEKHH1,
ADIPOR2, EDDM3B, GOLGA7B-DT, GNL2, ENSG00000219222, ENSG00000250507, AC233992.3, CPA4, DDX23, ENSG00000265293, NUDCD1, JMJD1C, PTBP1, CA8, LINC01482, R3HDM2, GARRE1, C1QL4, RPL9P2, LINC01387, CCDC28B, ENSG00000258785, AC137834.2, LOC101929662, CD93,
ZW10, ENSG00000247844, CPEB2-DT, QTMAN, LRCH4, COBLL1, DEDD2, ENSG00000248227, PDZRN3-AS1, SLC39A7, PALS1, AL683887.1, EPX, HIBCH, ATL2, ENSG00000238837, PCDHGC3, AC024587.2, VTCN1, ENSG00000270790, BLVRB, AC110769.2, SLC8B1, TNNI2, MSL1,
AC133919.1, ENSG00000213297, ENSG00000260057, DAW1, ENSG00000268486, LMX1B-DT, ENSG00000226074, ENSG00000228340, TEX26, LOC124901048, LAT2, MIR4725, PPFIA1, AL445248.1, ERICH1, AL355303.1, AC117430.1, CACFD1, ENSG00000278997, ENSG00000255568, EHBP1-AS1, MANEA-DT, IL6ST-DT, SNX24, RSL24D1,
INSYN1, ADAM9, MIR4493, MIR8074, DCAF4, WIPI2, ENSG00000248692, HRAS, TRAJ11, PSMB4, ZNF287, RPS11, SCUBE2, AC115618.2, TNFRSF19, NUDT1, RAB24, AL118558.3, MTND2P8, TTC23-AS1, MBNL1-AS1, LOC101928266, XRCC5, RNA5SP290, CDK7,
ENSG00000267418, WARS1P1, SNORD95, LINC02936, BMP2K, MIR4639, ELMO2, ENSG00000233438, STKLD1, AL049748.1, TAC3, ASB15-AS1, DCDC2, PIK3R4, ENSG00000230121, TMEM165, NFATC1, CCDC106, BHLHE40-AS1, NPHP3-ACAD11, AARS1, ENSG00000257488, GABPB1, ENSG00000271680, APOBR,
HSD17B2, ENSG00000226962, FRZB, MAP2K3, FAM86JP, LAMC2, ENSG00000274167, ENSG00000261778, SNORA68, LIN37, RAI14, AC022916.4, LINC01414, RPS21P6, ENSG00000213438, SYNPO2L-AS1, CMTM3, ENSG00000255326, MFF, FBLIM1, RPL8, MAPKBP1, SCARNA20, PHKG2, MGLL,
LINC01254, NFKB1, RN7SL778P, ENSG00000250411, CKLF-CMTM1, MIR548J, ZNF775-AS1, MS4A3, TMEM52, MIR1284, ENSG00000232044, ENSG00000256847, RNU6-1262P, ENSG00000230339, TRGVB, MPG, ENSG00000278334, TTC4, RPS2P53, WDFY1, BAZ1A, AC116351.2, AL137009.1, FCGRT, LINC01748,
ENSG00000280571, SEMA4D, OR7A19P, ENSG00000230450, ARPC5, KCMF1, ENSG00000275919, CGA, RNU6-201P, RPL27A, AC090229.1, AL121904.1, CFAP65, LINC01777, ENSG00000271938, VIPR2, RGS8, ENSG00000234775, SERPINA11, ST6GALNAC5, AC025370.1, AC092265.1, AL392086.1, PJVK, LINC01500,
CLEC12B, SELENOK, GAPVD1, LSS, LOC100419515, CCER2, ITGB4, MIR150, ENSG00000214875, ZNF85, UCKL1, DNAJC25, TRA2A, RPS12P2, PGAP1, C1QTNF6, ENSG00000272410, ENSG00000235822, AC079336.1, CT69, TMEM140, AC008456.1, FMNL3, MIR6718, NACA4P,
WDR25, AC012313.7, ENSG00000274547, ARMCX3, ZNF652-AS1, RTF2, POLI, RNVU1-18, RNU2-6P, ITPRID2, LINC01356, FAM181B, GNG11, MSRA, HSPA6, AC136475.7, ZNF74, DUSP4, COX6C, IGSF23, STK33, MIR1243, ENSG00000250039, ENSG00000232696, DOK4,
MCRS1, RPS29P14, ZNF609, AVPR2, ENSG00000254320, AKNAD1, CPSF6, OXER1, CPEB4, ENSG00000271269, SOX5-AS1, IL17REL, INPP5B, ENSG00000236504, ENSG00000270987, PARGP1, TDG, PHACTR3, ZBTB34, MIR885, RGS12, ORMDL1, MCF2L2, ENSG00000267779, TMEM106B,
FAN1, ENSG00000225506, ZNF251, ENSG00000105889, ENSG00000250522, AC073094.1, AC020658.2, COX6B1P6, ENSG00000211513, H2AC21, ENSG00000152926, LINC01940, CCNYL2, AC027097.2, ANK1, ENSG00000235924, EPS15-AS1, ENSG00000283000, ENSG00000224808, AC074050.4, ENSG00000261886, OR1P1, KRT8P43, ENSG00000251571, SESN2,
BTNL8, ENSG00000254192, RNU1-109P, CATSPER2P1, ENSG00000268564, GIHCG, RPL23P11, SQSTM1P1, ATP6V1G1P4, SEPTIN7P9, ENSG00000238225, ENSG00000254387, KMT5B, KAZALD1-DT, FBXO2, TGM6, LOC124900257, RNA5SP498, RAB39A, OBI1, SNORD53, PELI3, ADGRF5, ENSG00000253133, SAR1A,
ENSG00000254811, TBC1D31, FERMT1, OTX2, SLC39A3, ENSG00000181355, TRPC3, FOXM1, NRTN, SIN3B, HOGA1, MIR4482, G2E3P1, ENSG00000269028, ENSG00000230427, PCSK1, MSX1, HLX-AS1, ENSG00000269009, RNU6-1028P, ENSG00000253384, DHX30, CENPE, CYP3A43, GPRASP3,
HEPACAM, PTP4A2, LPCAT2, ZNF133, SDCBP, LOC729732, ENSG00000242262, AP001604.1, KITLG, CXCL11, ENSG00000228481, MTERF2, CYSLTR2, SPATA16, ENSG00000261804, ENSG00000254732, AL133343.1, IGLV7-43, ZBTB39, LINC02730, TSPAN5, PTAFR, AKT3, TPRX1, CR1,
PTGDR, FTH1P25, AC003986.1, TLL1, AL133387.1, HID1, PABPC5, RAD51-AS1, RAB22A, HIF1AN, RPS6KA3, LINC01824, TIMM8B, C1RL, ENSG00000279754, U47924.2, ENSG00000215586, AC128687.2, CAMK2D, SYT3, ENSG00000254197, KBTBD6, AC020743.2, ENSG00000258620, SUOX,
F2RL1, TRIB2, ENSG00000227799, AL031428.1, OR1H1P, AC108134.3, ALDH3A2, AC073957.1, GRP, ENSG00000229862, NBPF21P, ANKRD18B, H2AC7, RN7SL594P, ENSG00000223599, RNU6-110P, AL109923.1, ATAD1, ENSG00000253348, MBLAC1, ENSG00000228453, RNY3P1, KDM5B, CLCN7, ENSG00000279066,
DEPDC4, RYR3-DT, ALG13, NCBP1, CCDC122, AC008537.2, STIL, CEACAM16-AS1, ENSG00000229666, UQCC4, AC009126.1, NOD1, LINC00664, CTIF, ENSG00000244604, ENSG00000232553, LINC02372, FOXC1, AC009133.3, CELP, ENSG00000258569, LRRC8C, IFI6, DRC2, TMEM52B,
ENSG00000279374, TRAV13-1, SLC20A1, ENSG00000246095, ENSG00000204055, ST13P9, SLC25A53, DZIP1, AC005256.1, ENSG00000232081, AC112907.3, MTFMT, ENSG00000237347, MED27, MINDY4, ENSG00000176183, AC021613.1, UIMC1, LOC100996437, MIR6072, NRDE2, ENSG00000215840, CPT1B, ENSG00000204352, TIAM1-AS1,
AC002347.2, LZTFL1, ENSG00000260742, DDX19A, MIR3119-2, LAMA5, DDN-AS1, AC136188.1, IP6K1, CTDNEP1, ENSG00000279204, TRAFD1, HS6ST3, ZNF141, MIR302D, IL20, NIPSNAP3B, MORC1, AC010145.1, CDK19, MYCNOS, IGFBP7-AS1, NSA2, TAF3, ZNF394,
ALKBH8, ZNF710, AL357033.3, GRIN2B, AC084083.1, NFE4, ENSG00000250662, LOC124901619, PSMC1P12, SMLR1, RALGAPB, ENSG00000216721, ENSG00000249333, POC1B-GALNT4, LOC124903099, RNU4-80P, ENSG00000252409, AL136360.2, HLA-A, HKDC1, MCAT, ZNF304, SLC61A1, ENSG00000244560, LILRB4,
EPB41L3, ADCY10, B3GNT9, EPB41L4A-DT, ELOVL5, ASB10, C12orf56, XAB2, ZPLD1, MAEA, ENSG00000283186, LRRC55, AL772155.1, SNX15, NKPD1, DECR2, LRP1-AS, VPS4A, PCDHB6, YKT6, ENSG00000243995, ENSG00000261420, RN7SL744P, TAB1, SCAI,
KRT18P24, HEBP2, LOC107987142, PILRA, ZIC1, NUP214, LRBA, HK3, CD3E, ENSG00000233727, C9orf47, C10orf88B, RNU4-40P, CNKSR2, ZRANB2, AC116667.1, PPP5D1P, ENSG00000271040, AKAP8L, TOMM20L, LOC100131553, TPM2, LOC340512, ENSG00000271698, RNU12,
PHF20L1, ENSG00000256081, PGAM1, PRH2, LINC02418, IL1R1, LPGAT1-AS1, RPL34P27, RNF214, RPL7L1P9, ZIK1, RNA5SP181, MTX1, ENSG00000230155, NUP93, BTBD8, ENSG00000278918, ZNF814, SLC18A3, ADHFE1, ENSG00000282804, ENSG00000224014, LGALS16, AC084018.1, MAU2,
CEND1, ZBTB43, RNU6-61P, ENSG00000278945, SIGLEC15, AC108025.1, ENSG00000255749, STRBP, GPN3, ENSG00000258485, ENSG00000240050, ENSG00000272741, AC016831.1, TRIM5, MALAT1, ENSG00000228917, ZNF790-AS1, ENSG00000244422, PLSCR4, RNA5SP366, ENSG00000222448, ENSG00000280429, AC121338.2, RNY3P12, HAL,
PRNT, IL1RAPL2, GALNTL5, ENSG00000228709, C11orf21, ENSG00000277583, ENSG00000236686, ASGR1, GPR137C, CIAO1, ENSG00000280345, MIR548AA1, ENSG00000235695, MDP1, MIR1289-1, LANCL3, ITGA1, PPP1R1B, ZNF226, PYGL, AC078802.1, AC006566.1, PABPC5-AS1, ENSG00000271900, ENSG00000227492,
ENSG00000229017, LMBR1L, AC007448.3, TCEANC, ENSG00000240108, RN7SL259P, NBPF11, LINC00494, SAP30L, ENSG00000270665, BCL2A1, IGF2BP1, AC096736.1, ENSG00000215283, TASL, ENSG00000279021, PCBP1-AS1, PFKP, RHEBL1, BTBD10, TM7SF2, Z83839.2, APOM, SCAMP5, AC022395.1,
FMNL1, ENSG00000258636, HPS4, EYA2-AS1, SPTLC1P1, VAMP5, MMACHC, C19orf81, RNU4-66P, ENSG00000223479, RNU6-1067P, INPP5K, AC008395.1, LOC100420540, FOS, DDX24, KCTD8, SPMIP6, VNN2, AC078814.1, ENSG00000279656, TRAV16, RPL7P1, SYT4, VLDLR,
LOC102724929, HLX, C11orf97, CAND2, LOC101930276, PKNOX2, ENSG00000259338, MIR4432HG, ITPR3, TNFRSF10B, FCRL3, ENSG00000229204, TRBJ2-2, AC009061.1, LINC01569, ARHGAP42, IL2RG, LINC02118, FBXO24, ANKK1, RN7SL520P, ENSG00000249494, PIBF1, AL162724.1, SAG,
ENSG00000226233, OGDH, GABRB3, KMT2B, FSIP1, RPL22L1, AC097639.1, MIX23, OAS3, MAP3K19, BOD1L1, RPS10P30, TEX53, ENSG00000213783, PALMD, AARD, KATNBL1P1, DUS2, LOC100129344, PCYOX1, AC107308.1, DDX19A-DT, ZNF567, ENSG00000224238, AC008878.3,
MIR548H4, MMP28, CYP2T1P, ENSG00000236248, ENSG00000236969, BCL11B, NPR2, CASTOR3P, GRM5, ENSG00000229567, RBMY2MP, AC018926.2, KIAA1614-AS1, ENSG00000235058, ENSG00000239696, AC139718.2, ENSG00000205361, AC073626.1, LINC03052, U6, EEA1, CKB, LOC100506474, ENSG00000267881, LNCMB1,
AC104985.1, RPL30P12, MED28, DNAJC27-AS1, ENSG00000278408, ENSG00000219190, LOC124905951, RETN, KRT18P61, RIC1, TFIP11, RIIAD1, ENSG00000261303, AC136475.2, SULF2, ENSG00000173366, ENSG00000251529, SMIM2-AS1, ENSG00000165121, LPAR6, PROSER2, ENSG00000280170, RPS10P6, ENSG00000279616, CFAP90,
ENSG00000280357, ENSG00000217897, MRPL32, ENSG00000248101, ENSG00000253213, ZNF766, CDT1, CETN2, DZIP3, RNF113A, VKORC1L1, LPXN, UBE2G1, ENSG00000283485, IPO5, ENSG00000279029, GLI2, PKD1L2, RPL21P5, AP3M1, LINC02870, ENSG00000253257, PTPN23-DT, ENSG00000215802, ENSG00000232624,
OSGEPL1-AS1, MIR6882, NOX1, SLC38A2-AS1, LINC00671, ENSG00000276556, AC090506.1, ARL5C, RCC1, CAAP1, ETFDH, EDRF1-AS1, AC026458.2, ENSG00000281657, LINC00304, PROX1, TRAV32, NAGPA, KRT18P60, ANKRD36B, ADCK1, RRN3, HSPA2-AS1, PSMB1, JKAMP,
LOC100507250, AC007223.1, GTF3C4, NCKAP5-AS2, ENSG00000275675, ENSG00000283228, BIN1, COQ3, TREM2, TM6SF1, CACNG5, ENSG00000257564, GRPR, ENSG00000217372, ENSG00000239809, LOC100419700, EIF5AP2, ADCK2, ZNF771, AC079598.1, RPL36AP37, KRT73, ATXN7L1, MCM3, DPY19L1,
LOC124901220, TREH, RPS15P5, ENSG00000259413, AC073842.2, SIRT6, TBX18, FTLP16, ENSG00000231102, YIPF2, PTCH1, AC010969.2, RPS26P9, LOC647132, MIR4472-1, RNU6ATAC27P, NTNG2, DNAI3, DPF1, AD000671.3, MYO1G, FAM228A, FADD, USP37, SNORD93,
BEND3, SLC25A22, CCT2, CIDEB, RN7SL865P, ENSG00000226666, ENSG00000156273, IFNA11P, TUBB4BP1, MGST2, WFDC21P, TMEM63B, AP4M1, CZIB, ENSG00000271099, ENSG00000274832, ZRANB3, SOX21, ENSG00000236822, LRRD1, ARMCX5, AJAP1, LIX1, NMNAT1, CSMD3,
ENSG00000245468, ENSG00000245330, RABL2B, ZMYND11, TSNAX-DISC1, LINC00989, ENSG00000115239, MIR6760, ENSG00000222030, TSC22D4, ENSG00000235816, AGBL5-AS1, ENSG00000276105, ENSG00000254045, TIMM44, SLX9, ENSG00000258535, LINC02128, ENSG00000280043, EVA1CP1, AC110058.1, ENSG00000271240, PKNOX1, MARK4, CRISPLD1,
AC007638.1, DRC10, ENSG00000234922, CD52, SNORD32A, LINC01819, MIR548AW, LOC105371240, AP003900.1, ENSG00000283189, KLF8, AC135050.5, ENSG00000223416, ENSG00000257847, ENSG00000213060, MDN1, ENSG00000180610, AL135924.2, PDLIM7, LOC105370047, ENSG00000283005, MIR1976, LOC100132977, ENSG00000267699, FGF2,
ENSG00000255073, LCOR, DEPDC7, SP6, ANGEL2, AGR2, MIR4273, ZNF710-AS1, MBL2, ENSG00000253415, IL12B, DHTKD1, ANKRD34C-AS1, POLR2J2, LINC01251, LCDR, CELF2, SORBS3, KRT18P56, RPL13AP19, AC138761.2, SH3TC2-DT, ENSG00000269118, MIR6129, MIR4325,
MCUB, AF129075.2, RNU7-26P, PPP1R12C, ENSG00000279154, ADAMTS20, RNF180, SPRR2F, CACNA2D2, RPS12P31, FHIP1A, SF3B3, LRRC4B, HSPE1P22, GBA1LP, RB1, GALE, ARL8B, LINC02958, ENSG00000275406, AC008734.2, ATP8B1-AS1, MTND5P10, MYO18A, CELF3,
SH2D3A, ENSG00000248155, AC069503.3, TOPAZ1, COLGALT2, ANP32A, LOC105371062, ENSG00000215086, CD300A, MRPS18C, HOMER2, AC073316.1, ENSG00000269721, ENSG00000226604, ZNF8, ENSG00000281938, ENSG00000280332, KALRN, TTC36, BMPR1B, C1QTNF9, NDUFA6-DT, TMEM230, LOC105375924, BTBD16,
METTL26, DTNA-AS1, ENSG00000245552, LINC00471, AC009088.2, RNU6-768P, NDUFAB1P1, AL109945.1, ENSG00000258711, LINC02869, DLEU2, LY96, AL158071.4, KRT10, KHDC1L, ENSG00000261793, SNORC, RBMS1, BTN1A1, ENSG00000232097, IGHV7-34-1, RBFOX3, CHEK2, LST1, AC123912.4
